GO term: response to oxidopamine
Species: Mus musculus
Database: Gene Ontology annotations
Description: Any process that results in a change in state or activity of a cell or an organism (in terms of movement, secretion, enzyme production, gene expression, etc.) as a result of an oxidopamine stimulus.
Identifier: GO:1905841
Parent terms: is a response to catecholamine
Aspect: biological process
Evidence codes: IEA electronic annotation; ISO sequence orthology

Genes annotated directly (1):
- Slc6a4 (solute carrier family 6 (neurotransmitter transporter, serotonin), member 4): involved in, ISO; IEA
